Gene set: gill
Species: Danio rerio
Database: FishEnrichr library Anatomy GeneRIF Predicted zscore
Set type: genes predicted for the term from their co-expression with genes already linked to it

Genes (38):
cd2ap, angptl2b, mvp, sulf1, kremen1, ism1, net1, pax9, wnt5b, hes4, foxi3a, amotl2a, lamb1a, cfl1l, bmp2a, cldne, tp63, gpc4, dusp6, foxi3b, cav1, lum, cemip2, notch3, jupa,
crabp2a, klf6a, rpl36, ptgs2a, bmp3, dlx3b, enc3, wls, yap1, tfap2c, sparc, gli2a, smo
